protein phosphorylated amino acid binding
Homo sapiens, Harmonizome dataset GO Molecular Function Annotations 2015

Interacting selectively and non-covalently with a phosphorylated amino acid residue within a protein. (Gene Ontology, GO_0045309)

Link: http://amigo.geneontology.org/amigo/term/GO:0045309
Set type: molecular function

Genes (19):
- BTRC (beta-transducin repeat containing E3 ubiquitin protein ligase)
- CBL (Cbl proto-oncogene)
- CBLB (Cbl proto-oncogene B)
- CBLC (Cbl proto-oncogene C)
- CRK (CRK proto-oncogene, adaptor protein)
- FGR (FGR proto-oncogene, Src family tyrosine kinase)
- GRB2 (growth factor receptor bound protein 2)
- LDLRAP1 (low density lipoprotein receptor adaptor protein 1)
- MAPK1 (mitogen-activated protein kinase 1)
- MAPK3 (mitogen-activated protein kinase 3)
- NEDD4 (NEDD4 E3 ubiquitin protein ligase)
- PIN1 (peptidylprolyl cis/trans isomerase, NIMA-interacting 1)
- PTPN3 (protein tyrosine phosphatase non-receptor type 3)
- PTPN5 (protein tyrosine phosphatase non-receptor type 5)
- PTPN6 (protein tyrosine phosphatase non-receptor type 6)
- SAMSN1 (SAM domain, SH3 domain and nuclear localization signals 1)
- YWHAB (tyrosine 3-monooxygenase/tryptophan 5-monooxygenase activation protein beta)
- YWHAE (tyrosine 3-monooxygenase/tryptophan 5-monooxygenase activation protein epsilon)
- ZAP70 (zeta chain of T cell receptor associated protein kinase 70)
